microRNA set: NUP54
Species: Homo sapiens
Database: miEAA, NPInter mature

microRNAs (8):
hsa-miR-139-3p, hsa-miR-375-3p, hsa-miR-190b-5p, hsa-miR-744-3p, hsa-miR-299-3p, hsa-miR-133b, hsa-miR-190a-5p, hsa-miR-3064-3p
